Organism: Homo sapiens
Source: CellMarker 2.0
Tissue: Brain
Condition: normal

Marker genes (6):
- FREM1 (FRAS1 related extracellular matrix 1): single-cell sequencing (PMID 27339989)
- TRPC3 (transient receptor potential cation channel subfamily C member 3): single-cell sequencing (PMID 27339989)
- MYH11 (myosin heavy chain 11): single-cell sequencing (PMID 27339989)
- PDGFRA (platelet derived growth factor receptor alpha): single-cell sequencing (PMID 27339989)
- KIT (KIT proto-oncogene, receptor tyrosine kinase): single-cell sequencing (PMID 27339989)
- ADAMTS2 (ADAM metallopeptidase with thrombospondin type 1 motif 2): single-cell sequencing (PMID 27339989)

Cell type: Lake et al.Science.In4, Brain
Cell Ontology: CL:0000540
Papers: Neuronal subtypes and diversity revealed by single-nucleus RNA sequencing of the human brain. Science (New York, N.Y.) 2016 (PMID 27339989)
